Organism: Homo sapiens
Source: Rat Genome Database Pathway Ontology annotations
Evidence codes: EXP inferred from experiment

Genes annotated directly: EXP from SMPDB (4):
- NME1 (NME/NM23 nucleoside diphosphate kinase 1)
- AK1 (adenylate kinase 1)
- AK2 (adenylate kinase 2)
- NME2 (NME/NM23 nucleoside diphosphate kinase 2)

Pathway: adefovir pharmacokinetics pathway
The pathway of processing - absorption, distribution, metabolism or elimination - of adefovir. Genetic variations can result in changes in the availability of the drug.
Identifier: PW:0001617
Parent terms: is a adefovir drug pathway
